GO term: molybdopterin cofactor biosynthetic process
Species: Arabidopsis thaliana
Database: Gene Ontology annotations
Description: The chemical reactions and pathways resulting in the formation of the molybdopterin cofactor (Moco), essential for the catalytic activity of some enzymes, e.g. sulfite oxidase, xanthine dehydrogenase, and aldehyde oxidase. The cofactor consists of a mononuclear molybdenum (Mo-molybdopterin) or tungsten ion (W-molybdopterin) coordinated by one or two molybdopterin ligands.
Identifier: GO:0032324
Synonyms: molybdopterin cofactor anabolism; molybdopterin cofactor synthesis
Parent terms: is a molybdopterin cofactor metabolic process; is a organophosphate biosynthetic process
Child terms with annotated genes: Mo-molybdopterin cofactor biosynthetic process (8)
Aspect: biological process
Evidence codes: IEA electronic annotation

Genes annotated directly (2):
- AT2G43760 (molybdopterin biosynthesis MoaE family protein): involved in, IEA
- B73 (molybdopterin biosynthesis CNX1 protein / molybdenum cofactor biosynthesis enzyme CNX1 (CNX1)): involved in, IEA

Further genes annotated to more specific terms (6):
ABA3 ABCB25 CNX2 CNX3 CNX5 CNX7
